Mumps virus strain Edinburgh 2: curated Gene Ontology annotations
Source: UniProt-GOA
Evidence codes: ISS sequence or structural similarity

host cell plasma membrane (cellular component, GO:0020002)
- SH (Small hydrophobic protein): located in, ISS

virion membrane (cellular component, GO:0055036)
- SH: located in, ISS
